Phenotype: Y chromosome loop
Species: Drosophila melanogaster
Database: FlyBase phenotype annotations (phenotypic class, or the anatomical structure affected)
Description: Loop in the Y chromosome in the nucleus of primary spermatocytes. Y loops are caused by the transcription of male fertility factors present on the Y chromosome.
Identifier: FBbt:00004940
Parent terms: is a cell component; is a male-specific anatomical entity; part of spermatocyte

Genes whose perturbation gives this phenotype (18):
- dbf (doublefault): dbf<1> PMID:18405358
- dolly-1: dolly-1<03817> PMID:18405358
- dolly-2 (double loops of the Y 2): dolly-2<Z4879> PMID:18405358
- lup-1 (loop unfolding protein-1): lup-1<HB223>; lup-1<HB223> PMID:15338233; lup-1<Z3-0873> PMID:15338233
- lup-2 (loop unfolding protein-2): lup-2<HB267>; lup-2<HB267> PMID:15338233; lup-2<HB933> PMID:15338233; 1 more
- lup-3 (loop unfolding protein 3): lup-3<HB108> PMID:18405358; lup-3<HB108>
- lup-4 (loop unfolding protein 4): lup-4<HA10> PMID:18405358; lup-4<HA30>; lup-4<HA30> PMID:18405358
- ms(1)401 (male sterile (1) 401): ms(1)401<1> PMID:407115
- ms(2)Fra-1: ms(2)Fra-1<Fra-1> PMID:18405358
- ms(2)Fra-15: ms(2)Fra-15<Fra-15> PMID:18405358
- ms(2)Fra-38: ms(2)Fra-38<Fra-38> PMID:18405358
- ms(2)Fra-39: ms(2)Fra-39<Fra-39> PMID:18405358
- ms(2)Fra-4: ms(2)Fra-4<Fra-4> PMID:18405358
- ms(3)Z1190: ms(3)Z1190<Z1190> PMID:18405358
- ms(3)Z2203: ms(3)Z2203<Z2203> PMID:18405358
- ms(3)Z3-5231: ms(3)Z3-5231<Z3-5231> PMID:18405358
- ms(3)Z3741: ms(3)Z3741<Z6027> PMID:18405358
- ms(3)Z5802: ms(3)Z5802<Z5802> PMID:18405358
